# AS3

Organism: Caenorhabditis elegans
Source: Alliance of Genome Resources curated wild-type expression

Ventral cord motor neuron, innervates dorsal muscles, no ventral counterpart

Genes expressed here (32):
- ceh-100 (Homeobox domain-containing protein): (L4 larva Ce, expression assay) PMID:32814896
- ceh-13 (Homeobox protein ceh-13): (L4 larva Ce, in situ reporter) PMID:32814896
- cho-1 (High-affinity choline transporter 1): (Nematoda Life Stage, in situ reporter) PMID:26705699
- ceh-74 (Homeobox domain-containing protein): (L4 larva Ce, in situ reporter) PMID:32814896
- ceh-20 (Homeobox protein ceh-20): (L4 larva Ce, expression assay) PMID:32814896
- mab-5 (Homeobox protein mab-5): (L4 larva Ce, in situ reporter) PMID:32814896
- unc-62 (Homeobox protein unc-62): (L4 larva Ce, in situ reporter) PMID:32814896
- nsy-7 (Transcription factor nsy-7): (L4 larva Ce, in situ reporter) PMID:32814896
- ceh-21 (Homeobox protein ceh-21): (L4 larva Ce, in situ reporter) PMID:32814896
- zfh-2 (Zinc Finger and Homeobox;Zinc finger homeobox protein 4;Zinc finger protein): (L4 larva Ce, expression assay) PMID:32814896
- ace-2 (Carboxylic ester hydrolase): (Nematoda Life Stage, in situ reporter) PMID:26705699
- lin-39 (Homeobox protein lin-39): (L4 larva Ce, in situ reporter) PMID:32814896; (Nematoda Life Stage, expression assay) PMID:31902393; 1 more
- ceh-88 (Homeobox domain-containing protein): (L4 larva Ce, in situ reporter) PMID:32814896
- ceh-48 (One cut domain family member): (L4 larva Ce, in situ reporter) PMID:32814896
- unc-55 (Nuclear hormone receptor unc-55): (Nematoda Life Stage, in situ reporter) PMID:23376536
- unc-8 (Degenerin unc-8): (Nematoda Life Stage, in situ reporter) PMID:33378642
- coq-8 (Atypical kinase coq-8, mitochondrial): (Nematoda Life Stage, in situ reporter) PMID:16412698
- unc-17 (Vesicular acetylcholine transporter unc-17): (Nematoda Life Stage, in situ reporter) PMID:26705699
- zag-1 (Zinc finger E-box-binding homeobox protein zag-1): (L4 larva Ce, in situ reporter) PMID:32814896
- unc-3 (Transcription factor unc-3): (Nematoda Life Stage, expression assay) PMID:31902393
- unc-4 (Homeobox protein unc-4): (L4 larva Ce, expression assay) PMID:32814896
- unc-53 (Adapter protein unc-53;Calponin-homology (CH) domain-containing protein): (Nematoda Life Stage, in situ reporter) PMID:12091307
- ceh-58 (Homeobox domain-containing protein): (L4 larva Ce, expression assay) PMID:32814896
- ceh-82 (Homeobox domain-containing protein): (L4 larva Ce, in situ reporter) PMID:32814896
- lin-41 (Protein lin-41): (Nematoda Life Stage, expression assay) PMID:35622497
- ceh-89 (Homeodomain-only protein): (L4 larva Ce, expression assay) PMID:32814896
- ceh-41 (Homeobox domain-containing protein): (L4 larva Ce, in situ reporter) PMID:32814896
- ceh-38 (Homeobox protein ceh-38;One cut domain family member): (L4 larva Ce, in situ reporter) PMID:32814896
- ceh-39 (Homeobox protein ceh-39): (L4 larva Ce, in situ reporter) PMID:32814896
- ceh-18 (Homeobox protein ceh-18;POU domain protein): (L4 larva Ce, in situ reporter) PMID:32814896
- ceh-44 (Homeobox protein cut-like ceh-44): (L4 larva Ce, expression assay) PMID:32814896
- ceh-30 (Homeobox protein ceh-30): (L4 larva Ce, in situ reporter) PMID:32814896

Identifier: WBbt:0003923
Parent terms: is a ventral cord neuron; is a AS neuron
